Organism: Mus musculus
Source: Enrichr library miRTarBase 2017
Set type: experimentally supported targets of a microRNA
Resource: http://mirtarbase.mbc.nctu.edu.tw/

Genes (13):
Atp2b2, Col4a1, Gla, Iffo2, Sco1, Klhl31, Nr3c1, Opa3, Pld5, Samd7, Serpinb5, Slc25a46, Tns4

Set: mmu-miR-3057-5p
